Organism: Drosophila melanogaster
Source: Alliance of Genome Resources curated wild-type expression

Genes expressed here (6):
- DIP-beta (Dpr-interacting protein beta): (adult stage, in situ reporter) PMID:30467080
- GABA-B-R2 (metabotropic GABA-B receptor subtype 2): (adult stage, immunohistochemistry) PMID:18464935
- Gad1 (Glutamic acid decarboxylase 1): (adult stage, immunohistochemistry) PMID:18464935
- ort (ora transientless): (adult stage, in situ reporter) PMID:18957224
- VAChT (Vesicular acetylcholine transporter): (adult stage, immunohistochemistry) PMID:18464935
- VGAT (Vesicular GABA Transporter): (adult stage, immunohistochemistry) PMID:20435823

Structure: centrifugal neuron C2
Adult centrifugal neuron with arborizations in the medulla layers M1, M5/M6, M8 and M10 and more restricted arborizations in the lamina (Fischbach and Dittrich, 1989; Kind et al., 2021). In the medulla, it makes reciprocal connections to lamina monopolar neuron L1, and is presynaptic to L2 and L5, as well as medullary intrinsic neuron Mi1 (Takemura et al., 2013). It is GABAergic (Fei et al., 2010). There is usually one of these cells per optic column (Nern et al., 2025).
Identifier: FBbt:00003743
Synonyms: C2
Parent terms: is a optic lobe centrifugal columnar neuron; is a secondary neuron; is a adult GABAergic neuron
